negative regulation of macroautophagy
Schizosaccharomyces pombe, Gene Ontology annotations

Any process that stops, prevents, or reduces the frequency, rate or extent of macroautophagy.

Identifier: GO:0016242
Synonyms: down regulation of macroautophagy; down-regulation of macroautophagy; downregulation of macroautophagy; negative regulation of starvation-induced autophagy
Parent terms: is a negative regulation of autophagy; is a regulation of macroautophagy
Regulates: negatively regulates macroautophagy
Aspect: biological process
Evidence codes: IBA biological aspect of ancestor; IMP mutant phenotype

Genes annotated directly (1):
- tor2 (TORC1 serine/threonine protein kinase Tor2): involved in, IMP PMID:17121544; IBA
